ILK
Homo sapiens, Harmonizome dataset Pathway Commons Protein-Protein Interactions

integrin-linked kinase. This gene encodes a protein with a kinase-like domain and four ankyrin-like repeats. The encoded protein associates at the cell membrane with the cytoplasmic domain of beta integrins, where it regulates integrin-mediated signal transduction. Activity of this protein is important in the epithelial to mesenchymal transition, and over-expression of this gene is implicated in tumor growth and metastasis. Alternative splicing results in multiple transcript variants. [provided by RefSeq, Jun 2013] (NCBI Entrez Gene Database, 3611)

Link: http://www.ncbi.nlm.nih.gov/gene/3611
Set type: interacting protein
Association: protein-protein associations from low-throughput or high-throughput protein-protein interaction data
Measurement: association by data aggregation

Genes (1366):
AARS1, ABCE1, ABCF1, ABCF3, ABI1, ABR, ACACA, ACAP2, ACIN1, ACLY, ACOT13, ACP6, ACSF2, ACTB, ACTBL2, ACTL6A, ACTN4, ACTR1A, ACTR2, ACTR3, ADNP, ADRM1, AFDN, AFG2A, AFG2B,
AGK, AGO1, AGO2, AHNAK, AHSA1, AIFM1, AIMP2, AKAP8L, AKR1C1, AKT1, ALDH1B1, ALDOA, ALYREF, ANAPC1, ANAPC7, ANKFY1, ANKMY2, ANLN, ANP32B, ANXA1, ANXA2, ANXA6, ANXA7, ANXA9, AP1B1,
AP1S1, AP2A1, AP2A2, AP2B1, AP2M1, AP3B1, AP3D1, AP3M1, AP3S1, APBB1IP, API5, APOBEC3C, APPL2, AQR, ARAF, ARAP1, ARAP3, ARCN1, ARF4, ARF5, ARF6, ARFGEF1, ARFGEF2, ARFRP1, ARHGAP1,
ARHGAP17, ARHGAP18, ARHGAP8, ARHGEF1, ARHGEF10L, ARHGEF2, ARHGEF26, ARHGEF6, ARID1A, ARL15, ARL2, ARL5A, ARL6IP1, ARL8B, ARMC6, ARPC3, ARPC4, ARRB1, ARRB2, ATAD3A, ATG3, ATM, ATP2A2, ATP5F1A, ATP5F1B,
ATP5F1C, ATP6V0C, ATP6V1A, ATP6V1B2, ATP6V1C2, ATP6V1D, ATP6V1E1, ATP6V1H, ATR, ATRX, ATXN10, AUP1, AURKA, AURKB, BABAM1, BAG2, BAG6, BAIAP2, BAZ1A, BCAP31, BCAR1, BCAS2, BCL7C, BCLAF1, BIN1,
BLM, BLOC1S1, BLOC1S2, BLOC1S4, BMP2K, BNIP1, BRD8, BRIX1, BROX, BTAF1, BUB1, BUB1B, BUB3, BZW1, BZW2, C1QBP, CAB39, CACYBP, CAD, CALM1, CALR, CAND1, CAP1, CAPG, CAPZA1,
CAPZB, CARM1, CASK, CASP8, CASP9, CAV1, CBX3, CCDC59, CCNB1, CCNT1, CCT2, CCT3, CCT4, CCT5, CCT6A, CCT7, CCT8, CDC16, CDC23, CDC27, CDC37, CDC37L1, CDC42, CDC42BPB, CDC42BPG,
CDC42SE2, CDC5L, CDC73, CDIPT, CDK1, CDK11A, CDK12, CDK3, CDK4, CDK5, CDK9, CDKN2AIP, CELF2, CFL1, CHD1L, CHD3, CHD4, CHD7, CHD8, CHEK1, CHERP, CHMP6, CHORDC1, CHP1, CHUK,
CIB1, CISD2, CKAP5, CKB, CLASP2, CLCN7, CLIC2, CLIC5, CLN5, CLN6, CLNS1A, CLP1, CLPB, CLTA, CLTB, CLTC, CNIH4, CNN2, CNNM3, CNOT1, COG3, COG4, COG5, COMT, COPA,
COPB1, COPB2, COPE, COPG1, COPG2, COPS3, COPS5, COPS6, COPZ1, CORO1B, CORO1C, COXFA4, CPLX1, CPNE1, CPNE3, CPSF1, CPSF2, CPSF3, CPSF4, CPSF6, CPSF7, CREB1, CSE1L, CSK, CSNK1D,
CSNK2A1, CSNK2A2, CSNK2B, CSTF3, CTNNA1, CTNNB1, CTSA, CTTN, CUL1, CUL3, CUL5, CUX1, DAB2, DCD, DCTN1, DCTN2, DDB1, DDX1, DDX17, DDX18, DDX19A, DDX19B, DDX21, DDX23, DDX39A,
DDX39B, DDX3X, DDX41, DDX42, DDX46, DDX47, DDX5, DDX6, DEPDC7, DGKQ, DHCR7, DHX15, DHX30, DHX36, DHX8, DHX9, DIAPH1, DIAPH3, DIDO1, DIMT1, DLD, DMAP1, DNAAF5, DNAJA1, DNAJB1,
DNAJB6, DNAJC13, DNM1L, DNM2, DOCK1, DOCK2, DOCK5, DOP1B, DPF2, DPM1, DRG1, DSP, DTNBP1, DUSP3, DYNC1H1, DYNC1I2, DYNC1LI1, DYNC1LI2, DYNLL1, DYNLRB1, EBNA1BP2, ECPAS, ECSIT, EEF1A1, EEF1B2,
EEF2, EEFSEC, EFTUD2, EGFR, EGLN1, EHD1, EHD4, EIF2S1, EIF2S2, EIF2S3, EIF3B, EIF3E, EIF3F, EIF3G, EIF3H, EIF3I, EIF3K, EIF3L, EIF4A1, EIF4A3, EIF4G2, EIF4H, EIF5, EIF5B, ELAVL1,
ELMO3, EMG1, ENAH, ENO1, EPB41, EPB41L2, EPB41L5, EPHB2, EPN1, EPPK1, EPS15, EPS8L2, ERBB3, ERBIN, ERGIC1, ERGIC2, ERH, ERLIN2, ESYT1, ESYT2, ETF1, ETV6, EWSR1, EXOC1, EXOC2,
EXOC3, EXOC4, EXOC5, EXOC6, EXOC7, EXOC8, EXOSC10, EXOSC6, EXPH5, FAF1, FANCI, FARSB, FASN, FAU, FBL, FBXO6, FDFT1, FEN1, FERMT1, FERMT3, FGD3, FGD4, FHOD1, FIG4, FIP1L1,
FKBP5, FLII, FLNA, FLNB, FLOT1, FLOT2, FN1, FNBP1L, FOS, FSCN1, FUBP1, FUS, FYTTD1, G3BP2, G6PD, GADD45GIP1, GALC, GALE, GAPVD1, GAR1, GART, GATAD2A, GATAD2B, GBA1, GBF1,
GCN1, GDI2, GEMIN4, GLMN, GLRX3, GLUD1, GM2A, GMPS, GNA11, GNA14, GNAI3, GNAQ, GOLGA7, GOLIM4, GOLPH3, GOLPH3L, GOLT1B, GOPC, GOSR1, GOSR2, GPRC5A, GRTP1, GSDME, GSK3B, GSPT1,
GSTK1, GSTO1, GTF2I, GTF3C1, GTF3C2, GTF3C3, GTF3C4, GTPBP1, GTPBP4, GULP1, H1-5, H2AC1, H2AZ2, H2BC11, H2BC12L, HACL2, HADHA, HAUS1, HAUS3, HAUS5, HAX1, HBS1L, HDAC1, HDAC2, HDLBP,
HEATR1, HELLS, HGS, HIP1, HIP1R, HIRA, HLA-B, HLTF, HMGA1, HMGB1, HMGB2, HNRNPA0, HNRNPA1, HNRNPA2B1, HNRNPA3, HNRNPAB, HNRNPC, HNRNPD, HNRNPDL, HNRNPF, HNRNPH1, HNRNPH2, HNRNPK, HNRNPL, HNRNPM,
HNRNPR, HNRNPU, HOOK1, HOOK2, HSP90AA1, HSP90AB1, HSP90B1, HSPA12A, HSPA1B, HSPA5, HSPA8, HSPB1, HSPD1, HSPE1, HSPG2, HSPH1, HTATSF1, HTT, IDI1, IGF2BP1, IGF2BP3, IGF2R, IK, IKBKG, ILF2,
ILF3, ILKAP, IMPDH2, INTS1, INTS12, INTS13, INTS3, IPO4, IPO5, IPO9, IQGAP1, IRF9, IRS4, IST1, ITGA4, ITGA5, ITGAV, ITGB1, ITGB2, ITGB3, ITPK1, JAK1, JUN, JUP, KANK2,
KARS1, KCTD5, KDM1A, KHDRBS1, KHK, KIDINS220, KIF11, KIF21A, KIF27, KIF2C, KIF4A, KIF5B, KIFBP, KLC1, KLC2, KLC4, KMT2D, KNTC1, KPNA1, KPNA2, KPNB1, KRT1, KRT10, KRT18, KRT2,
KRT31, KRT5, KTI12, LAMP1, LAMP2, LAMTOR3, LANCL1, LASP1, LCP1, LDHA, LDHB, LDLRAP1, LEMD3, LGALS1, LIMS1, LIMS2, LIN7C, LMNA, LONP1, LPCAT1, LRBA, LRRC40, LRRC47, LRRC59, LRWD1,
LSG1, LSM12, LUC7L2, LYN, MACF1, MAD1L1, MAD2L1, MAGED1, MAGED2, MAP1S, MAP2K2, MAP2K3, MAP2K4, MAP2K7, MAP4, MAPK1, MAPK13, MAPK14, MAPK3, MAPK8, MAPKAPK2, MAPRE1, MARS1, MATR3, MAX,
MBD3, MCM2, MCM3, MCM4, MCM6, MCMBP, MDH2, MDN1, MED4, METTL13, MIF, MIPEP, MLH1, MLKL, MMS19, MOB1B, MON2, MORF4L1, MORF4L2, MOSPD2, MPP1, MRE11, MRPL13, MRPS23, MRPS28,
MRPS34, MRPS6, MRTO4, MSH2, MSH6, MSN, MTA2, MTHFD1L, MTOR, MVB12A, MVP, MYC, MYH10, MYH9, MYL12B, MYL4, MYL6, MYL9, MYO15B, MYO1D, MYO6, MYOF, NAA15, NAAA, NACA,
NACC1, NAGLU, NAPA, NAPG, NARS1, NAT10, NBN, NCAPD2, NCAPG, NCAPH, NCBP1, NCK2, NCOR1, NCOR2, NCSTN, NDC80, NDUFA2, NDUFA5, NDUFA9, NDUFS3, NDUFV2, NECAP2, NEDD1, NEK6, NEK9,
NELFB, NELFCD, NEU1, NF1, NF2, NFIC, NHP2, NIBAN2, NIPBL, NKIRAS2, NOC2L, NOLC1, NONO, NOP58, NOTCH1, NPM1, NR2C2, NR2F2, NR2F6, NR3C1, NRAS, NSF, NSUN5, NUCLEOLIN, NUDC,
NUDCD3, NUF2, NUP153, NUP155, NUP205, NUP210, NUP37, NUP93, OLA1, ORC2, ORC3, OSBP, OSBPL11, OSBPL3, OSBPL8, OTUD4, OXSR1, PA2G4, PABPC1, PABPN1, PACSIN2, PAFAH1B2, PAICS, PAK1, PAK4,
PARP1, PARP4, PARVA, PARVB, PARVG, PAXIP1, PBRM1, PCBP2, PCF11, PCID2, PCNA, PCTP, PCYOX1, PDAP1, PDCD10, PDCD2, PDCD4, PDCD5, PDCD6IP, PDHB, PDIA6, PDLIM5, PDLIM7, PDPK1, PDS5A,
PDS5B, PDZD8, PELP1, PFKL, PFKM, PFKP, PGAM5, PGK1, PHB1, PHGDH, PHLDA2, PHLDA3, PI4KA, PICALM, PICK1, PIK3R1, PIK3R4, PITPNA, PITPNM1, PKM, PKN2, PKP3, PLA2G4A, PLEC, PLEK2,
PLEKHA1, PLEKHF2, PLIN3, PLK1, PLRG1, PMF1, PNKD, PNN, PNPLA2, POGZ, POLD1, POLE, POLR1C, POLR2A, POLR2B, POLR2C, POLR2E, PPAT, PPID, PPM1B, PPP1CA, PPP1R12A, PPP1R14A, PPP1R14B, PPP1R14C,
PPP2CA, PPP2R1A, PPP2R1B, PPP2R2A, PPT1, PRDX3, PRDX6, PRKAA1, PRKAB1, PRKAG1, PRKAR2A, PRKCB, PRKDC, PRMT1, PRMT5, PRPF19, PRPF4, PRPF40A, PRPF6, PRPF8, PRPS2, PRPSAP1, PSAP, PSEN1, PSMA2,
PSMA5, PSMA6, PSMB1, PSMB2, PSMB3, PSMB5, PSMC1, PSMC2, PSMC3, PSMC4, PSMC5, PSMC6, PSMD1, PSMD11, PSMD12, PSMD13, PSMD2, PSMD3, PSMG1, PSMG2, PTBP1, PTGES3, PTK2, PTK2B, PTP4A1,
PTPN1, PTPN6, PTPN9, PUF60, PUM2, PURA, PWP1, PXN, PYGL, QARS, QKI, RAB10, RAB11B, RAB13, RAB18, RAB1A, RAB1B, RAB20, RAB21, RAB25, RAB2A, RAB35, RAB3GAP2, RAB43, RAB5A,
RAB5B, RAB5C, RAB7A, RAB8A, RAB9A, RABL2A, RAC1, RACGAP1, RAD18, RAD21, RAD50, RADX, RAE1, RAF1, RALA, RALB, RALY, RANBP1, RANBP2, RANGAP1, RAP1A, RAP1B, RAP1GDS1, RAP2B, RB1,
RBBP4, RBBP5, RBBP7, RBM10, RBM12, RBM14, RBM15, RBM17, RBM39, RBM4, RBM45, RBMX, RBX1, RCC1, RCC2, RCOR1, REPS1, RFC2, RFC3, RFC4, RFC5, RHEB, RHOA, RHOF, RHOG,
RHOT1, RHOT2, RIC8A, RICTOR, RIF1, RIN1, RING1, RINT1, RIOK1, RMND1, RNF19A, RNF2, RNH1, ROCK1, ROCK2, RPA1, RPA2, RPAP1, RPL10A, RPL12, RPL13, RPL13A, RPL14, RPL15, RPL19,
RPL21, RPL22, RPL23A, RPL24, RPL27A, RPL28, RPL29, RPL3, RPL31, RPL35, RPL36, RPL4, RPL5, RPL6, RPL7, RPL7A, RPL8, RPLP0, RPLP2, RPN1, RPS10, RPS14, RPS15, RPS16, RPS18,
RPS19, RPS23, RPS24, RPS25, RPS26, RPS3, RPS6KA1, RPS6KA3, RPS6KA4, RPS6KA5, RPS6KB2, RPS7, RRAS, RRAS2, RSU1, RTCB, RTRAF, RUFY1, RUVBL1, RUVBL2, S100A9, SACM1L, SAR1A, SART1, SCAMP1,
SCAMP2, SCAMP3, SCAMP4, SCARB2, SCFD2, SCO2, SCRIB, SCYL1, SCYL2, SDF4, SEC22B, SEC23B, SEC24C, SEC31A, SEC31B, SEC61A1, SEC61B, SEC61G, SEH1L, SEL1L, SELENBP1, SEPTIN10, SEPTIN11, SEPTIN2, SEPTIN7,
SEPTIN8, SEPTIN9, SERPINA4, SET, SETX, SF1, SF3A1, SF3A3, SF3B1, SF3B2, SF3B3, SF3B4, SFPQ, SFT2D2, SGK3, SH2D3A, SH3BP1, SH3GL2, SH3GLB1, SH3GLB2, SHC1, SHD, SHOC2, SHROOM3, SIGMAR1,
SIPA1, SKP1, SLC25A1, SLC30A9, SLC3A2, SLC4A1AP, SMAD2, SMAD4, SMAP2, SMARCA2, SMARCA5, SMARCAD1, SMARCB1, SMARCC1, SMARCC2, SMARCD1, SMARCE1, SMC1A, SMC2, SMC3, SMC4, SMCHD1, SMN2, SMO, SNAP23,
SNAP29, SNAPIN, SND1, SNF8, SNRNP200, SNRNP35, SNRNP40, SNRNP70, SNRPA, SNRPB, SNRPB2, SNRPD3, SNRPE, SNTB2, SNU13, SNUPN, SNW1, SNX1, SNX12, SNX13, SNX14, SNX15, SNX17, SNX2, SNX27,
SNX3, SNX4, SNX5, SNX6, SNX7, SNX8, SNX9, SOX2, SPC25, SPTAN1, SPTBN1, SQSTM1, SRI, SRP14, SRP19, SRP54, SRP68, SRP72, SRPRB, SRRM1, SRRM2, SRSF1, SRSF11, SRSF2, SRSF3,
SRSF5, SRSF6, SRSF7, SRSF9, SSB, SSBP1, SSR1, ST13, STAG1, STAM, STARD7, STAT1, STAT3, STAT5A, STAT5B, STAT6, STEAP3, STIP1, STK38, STK39, STOM, STOML2, STON2, STUB1, STX12,
STX17, STX18, STX3, STX4, STX5, STX7, STXBP2, STXBP3, SUB1, SUGT1, SUPT5H, SUPV3L1, SYK, SYMPK, SYNCRIP, SYNJ2BP, SYNPO2, TACC3, TAF1, TAF12, TAF9, TAGLN2, TAOK1, TAOK3, TAP1,
TAP2, TARDBP, TARS1, TBC1D1, TBC1D10B, TBC1D15, TBC1D17, TBC1D4, TBC1D9B, TBL1XR1, TCP1, TECR, TEDC1, TELO2, TFAM, TFRC, TGFBRAP1, TGM2, THOC1, THOC2, THRAP3, TIAL1, TIMM50, TJP2, TK1,
TKT, TLN1, TM9SF1, TMED1, TMPO, TMSB4X, TNFAIP8, TNK1, TNS3, TOX4, TPM3, TPR, TRABD, TRAFD1, TRAP1, TRAPPC3, TRAPPC4, TRAPPC5, TRIM28, TRIP12, TRIP13, TRUB1, TSC1, TSG101, TTC19,
TTC4, TTC9C, TTI1, TTK, TTLL12, TUBA1A, TUBA3E, TUBA4A, TUBB, TUBB1, TUBB3, TUBB4B, TUBB6, TUBG1, TUBGCP2, TUBGCP3, TUFM, TWF1, TWF2, TXLNA, U2AF1, U2AF2, U2SURP, UBA5, UBC,
UBE2L3, UBE2M, UBE2N, UBE2Q1, UBL4A, UCHL5, UGP2, UNC45A, UNC93B1, UPF1, UPF2, URGCP, USE1, USO1, USP15, USP39, USP48, USP9X, VAC14, VAMP3, VAPA, VAPB, VASP, VCL, VIM,
VKORC1, VPS11, VPS16, VPS18, VPS25, VPS26A, VPS28, VPS29, VPS33A, VPS33B, VPS35, VPS36, VPS37B, VPS39, VPS45, VPS51, VPS52, VRK1, VTA1, VTN, WAPL, WASH2P, WASHC4, WASHC5, WDFY1,
WDFY3, WDR18, WDR33, WDR5, WDR6, WIZ, WLS, XPO1, XPO4, XPO6, XPO7, XPOT, XRCC5, XRCC6, XRN2, YBX1, YBX3, YES1, YIF1A, YKT6, YTHDC2, YTHDF2, YWHAB, YWHAE, YWHAG,
YWHAH, YWHAQ, YWHAZ, YY1, ZBTB48, ZFPL1, ZNF133, ZNF205, ZNF326, ZNF568, ZNF579, ZNF638, ZNF746, ZW10, ZWILCH, ZYX
